microRNA set: NONHSAG051659
Species: Homo sapiens
Database: miEAA, NPInter mature

microRNAs (9):
hsa-miR-371a-3p, hsa-miR-212-5p, hsa-miR-655-3p, hsa-miR-381-3p, hsa-miR-374c-5p, hsa-miR-136-3p, hsa-miR-296-3p, hsa-miR-300, hsa-miR-132-3p
